Organism: Danio rerio
Source: Gene Ontology annotations
Aspect: molecular function
Evidence codes: IEA electronic annotation

Genes annotated directly (2):
- mgat3a: enables, IEA
- mgat3b: enables, IEA

GO term: beta-1,4-mannosylglycoprotein 4-beta-N-acetylglucosaminyltransferase activity
Catalysis of the reaction: UDP-N-acetyl-D-glucosamine + beta-D-mannosyl-R = UDP + 4-(N-acetyl-beta-D-glucosaminyl)-beta-D-mannosyl-R.
Identifier: GO:0003830
Parent terms: is a acetylglucosaminyltransferase activity; is a catalytic activity, acting on a glycoprotein
